Organism: Homo sapiens
Source: Harmonizome dataset DisGeNET Gene-Disease Associations
Set type: disease
Association: gene-disease associations curated from genetic association studies
Measurement: genetic association by data aggregation from genome-wide association and other genetic association studies

Genes (27):
HIF1A, VEGFA, CASP2, COL18A1, CDKN1C, IDUA, CSNK2B, AFP, EREG, CARTPT, ROBO1, POMC, PITX2, NFATC3, ROS1, LOC102723971, CPA1, ATF4, DPYSL2, CTNNB1, ANGPT2, SHBG, PIK3CA, FOXF1, CD274,
TLR4, IGF2

Gene set: Hemihyperplasia, Isolated
Link: https://www.disgenet.org/browser/0/1/0/C1856184
